Set: Abnormal Innervation MP:0002184
Species: Mus musculus
Database: Enrichr library MGI Mammalian Phenotype Level 4 2024
Set type: genes associated with a phenotype
Resource: http://www.informatics.jax.org/

Genes (59):
- Dlg4 (discs large MAGUK scaffold protein 4)
- REN
- Ca8 (carbonic anhydrase 8)
- Nptxr (neuronal pentraxin receptor)
- Tlx2 (T cell leukemia, homeobox 2)
- Arhgap35 (Rho GTPase activating protein 35)
- Zdhhc3 (zinc finger, DHHC domain containing 3)
- Rs1 (retinoschisis (X-linked, juvenile) 1 (human))
- Igsf3 (immunoglobulin superfamily, member 3)
- Epha4 (Eph receptor A4)
- Tbr1 (T-box brain transcription factor 1)
- Mnx1 (motor neuron and pancreas homeobox 1)
- Chat (choline O-acetyltransferase)
- Srrm4 (serine/arginine repetitive matrix 4)
- Gnaq (guanine nucleotide binding protein, alpha q polypeptide)
- Isl2 (insulin related protein 2 (islet 2))
- Bdnf (brain derived neurotrophic factor)
- Gbx2 (gastrulation brain homeobox 2)
- Prickle1 (prickle planar cell polarity protein 1)
- Kat6a (K(lysine) acetyltransferase 6A)
- Musk (muscle, skeletal, receptor tyrosine kinase)
- Rhot1 (ras homolog family member T1)
- En1 (engrailed 1)
- Fgf13 (fibroblast growth factor 13)
- Nptx1 (neuronal pentraxin 1)
- Slc38a8 (solute carrier family 38, member 8)
- Cdk5r1 (cyclin dependent kinase 5, regulatory subunit 1)
- Jam3 (junction adhesion molecule 3)
- Cacng2 (calcium channel, voltage-dependent, gamma subunit 2)
- Esr1 (estrogen receptor 1 (alpha))
- Chn1 (chimerin 1)
- Psap (prosaposin)
- Boc (BOC cell adhesion associated, oncogene regulated)
- Celsr3 (cadherin, EGF LAG seven-pass G-type receptor 3)
- Egln3 (egl-9 family hypoxia-inducible factor 3)
- Mast1 (microtubule associated serine/threonine kinase 1)
- Nmnat2 (nicotinamide nucleotide adenylyltransferase 2)
- Ccdc141 (coiled-coil domain containing 141)
- Pink1 (PTEN induced putative kinase 1)
- Dlg3 (discs large MAGUK scaffold protein 3)
- Ntf3 (neurotrophin 3)
- Hoxb13 (homeobox B13)
- Agrn (agrin)
- Nme1 (NME/NM23 nucleoside diphosphate kinase 1)
- Prkcg (protein kinase C, gamma)
- Mycbp2 (MYC binding protein 2, E3 ubiquitin protein ligase)
- Efnb3 (ephrin B3)
- Or8a1 (olfactory receptor family 8 subfamily A member 1)
- Nptx2 (neuronal pentraxin 2)
- Ret (ret proto-oncogene)
- Scyl1 (SCY1-like 1 (S. cerevisiae))
- Nsmf (NMDA receptor synaptonuclear signaling and neuronal migration factor)
- Nr5a1 (nuclear receptor subfamily 5, group A, member 1)
- Sorcs2 (sortilin-related VPS10 domain containing receptor 2)
- Nrp2 (neuropilin 2)
- Ptpn13 (protein tyrosine phosphatase, non-receptor type 13)
- Sema3f (sema domain, immunoglobulin domain (Ig), short basic domain, secreted, (semaphorin) 3F)
- Robo2 (roundabout guidance receptor 2)
- Ntrk2 (neurotrophic tyrosine kinase, receptor, type 2)
